Organism: Homo sapiens
Source: DSigDB
Evidence: text mining of abstracts

Genes named with it (20):
- APRT (adenine phosphoribosyltransferase): PMID 20370836, 24675839, 24204634, 23598079, 23093034
- CFB (complement factor B): PMID 20553938, 23878564, 24796186, 22594449, 24305343, 24305390
- DHFR (dihydrofolate reductase): PMID 20192821, 20437157, 22500933, 23475087, 24135609, 23097003
- FBRS (fibrosin): PMID 21982462, 20807537, 24305390, 24305370, 20664983, 24378964
- HTR1B (5-hydroxytryptamine receptor 1B): PMID 24820088, 21575643, 24828581, 23271364, 23657585, 23972615
- HTR4 (5-hydroxytryptamine receptor 4): PMID 20923367, 19966024, 21575643, 24828581, 24530394
- IL6 (interleukin 6): PMID 25031598, 22098673, 22098673, 23878564, 21124903
- INS (insulin): PMID 24917917, 24559270, 21537485, 24520484, 24633419
- KSR1 (kinase suppressor of ras 1): PMID 23260373, 23039919, 20105329, 20410351, 22772881, 23834787
- PLXNA3 (plexin A3): PMID 20933169, 21365873, 23935596, 21338385, 23043834
- PRF1 (perforin 1): PMID 21078531, 20735478, 24337146, 21811613, 22183298
- RNF34 (ring finger protein 34): PMID 23226311, 25038381, 24884632, 24172155, 22075601
- SERPINF2 (serpin family F member 2): PMID 24459831, 23202673, 23558191, 21500722, 24447766, 23155006
- SLC7A1 (solute carrier family 7 member 1): PMID 19917674, 23057389, 21237291, 23867989, 22823142, 22594449
- SLC9A6 (solute carrier family 9 member A6): PMID 20236044, 23359827, 23624708, 25078407, 21553473, 19833783
- STATH (statherin): PMID 23224863, 23616454, 22090293, 23817648, 23329063, 20679505
- STX1A (syntaxin 1A): PMID 23800597, 22168214, 25052999, 25006586, 24743858, 24708594
- STX2 (syntaxin 2): PMID 21188590, 22168214, 25052999, 21473096, 21473096, 21473096
- SUMF2 (sulfatase modifying factor 2): PMID 23378558, 22884004, 20617937, 24675839, 23962467, 24906076
- TPM3 (tropomyosin 3): PMID 24282636, 21418815, 21518616, 23226311, 20392404, 24884632

Compound: Streptomycine
